Pathway: Processing of Intronless Pre-mRNAs
Species: Rattus norvegicus
Database: Reactome, Enrichment Map gene sets
Identifier: R-RNO-77595.1
Note: members projected from human orthologs

Genes (19):
Papola, Cstf2, Nudt21, Clp1, Pcf11, Ncbp1, Cpsf6, Cstf1, Cstf2t, Ncbp2, Fip1l1, Cpsf4, Cpsf2, Cpsf7, Sympk, Cpsf3, Pabpn1, Cpsf1, Cstf3
